Phenotype: increased nucleosome occupancy at CENP-A boundary
Species: Schizosaccharomyces pombe
Database: PomBase single-locus phenotype annotations
Description: A cellular process phenotype observed in the vegetative growth phase of the life cycle in which nucleosome occupancy is higher than normal at the CENP-A boundary. Nucleosome occupancy measures the tendency for DNA in a given region to be packaged into nucleosomes.
Identifier: FYPO:0008036
Parent terms: is a increased nucleosome occupancy

Genes whose perturbation gives this phenotype (1):
- sfh1 (RSC complex subunit Sfh1): sfh1-13 (amino_acid_mutation, Not assayed or wild type, Other) PMID:36200823
